Organism: Mus musculus
Source: Alliance of Genome Resources disease annotations
Evidence codes: IEA electronic annotation

Associated genes (1):
- Prom1 (prominin 1): implicated via orthology, IEA based on PROM1 (Hsa)

Disease: Stargardt disease 4
A stargardt disease that is characterized by decreased central vision, atrophy of the macula and underlying retinal pigment epithelium, and frequent presence of prominent flecks in the posterior pole of the retina and has material basis in heterozygous mutation in the prominin-1 gene on chromosome 4p15.
Identifier: DOID:0061239
Synonyms: STGD4
Parent terms: is a Stargardt disease
